GO term: regulation of BMP signaling pathway
Species: Xenopus laevis
Database: Gene Ontology annotations
Description: Any process that modulates the frequency, rate or extent of the activity of any BMP receptor signaling pathway.
Identifier: GO:0030510
Synonyms: regulation of BMP signalling pathway; regulation of bone morphogenetic protein signaling pathway; regulation of bone morphogenetic protein signalling pathway
Parent terms: is a regulation of transmembrane receptor protein serine/threonine kinase signaling pathway; is a regulation of cellular response to growth factor stimulus
Regulates: regulates BMP signaling pathway
Child terms with annotated genes: positive regulation of BMP signaling pathway (3); negative regulation of BMP signaling pathway (16)
Aspect: biological process
Evidence codes: ISS sequence or structural similarity

Genes annotated directly (1):
- tfap2b.L (transcription factor AP-2 beta L homeolog): acts upstream of or within, ISS

Further genes annotated to more specific terms (19):
- nog4.L (noggin 4 L homeolog)
- elapor2.L (endosome-lysosome associated apoptosis and autophagy regulator family member 2 L homeolog)
- nog.L (noggin L homeolog)
- cer1.S (cerberus 1, DAN family BMP antagonist S homeolog)
- sox3.S (SRY-box 3 S homeolog)
- smurf1.L (SMAD specific E3 ubiquitin protein ligase 1 L homeolog)
- pou5f3.2.L (POU class 5 homeobox 3, gene 2 L homeolog)
- fbxl15.L (F-box and leucine-rich repeat protein 15 L homeolog)
- rbpms2.S (RNA binding protein with multiple splicing 2 S homeolog)
- nog2.S (noggin 2 S homeolog)
- znf423.L (zinc finger protein 423 L homeolog)
- grem1.L (gremlin 1, DAN family BMP antagonist L homeolog)
- tmem53.L (transmembrane protein 53 L homeolog)
- nog.S (noggin S homeolog)
- irx1.S (iroquois homeobox 1 S homeolog)
- nog2.L (noggin 2 L homeolog)
- nog4.S (noggin 4 S homeolog)
- irx1.L (iroquois homeobox 1 L homeolog)
- tmem53.S (transmembrane protein 53 S homeolog)
